# GDC-0152

Organism: Homo sapiens
Source: DGIdb

Targets (5):
- XIAP (X-linked inhibitor of apoptosis): inhibitor; GuideToPharmacology, TTD
- BIRC7 (baculoviral IAP repeat containing 7): inhibitor; GuideToPharmacology
- BIRC3 (baculoviral IAP repeat containing 3): inhibitor; GuideToPharmacology
- PTEN (phosphatase and tensin homolog): JAX-CKB
- BIRC2 (baculoviral IAP repeat containing 2): inhibitor; GuideToPharmacology
